Tozasertib TTD 00011505
Homo sapiens, Enrichr library DSigDB

Set type: genes related to a drug: targets, kinase assay hits, perturbation signatures and literature links
Resource: http://tanlab.ucdenver.edu/DSigDB/DSigDBv1.0/

Genes (22):
- RET (ret proto-oncogene)
- AURKA (aurora kinase A)
- MAP4K5 (mitogen-activated protein kinase kinase kinase kinase 5)
- MAP4K2 (mitogen-activated protein kinase kinase kinase kinase 2)
- TNK1 (tyrosine kinase non receptor 1)
- MDM2 (MDM2 proto-oncogene)
- MDM4 (MDM4 regulator of p53)
- YES1 (YES proto-oncogene 1, Src family tyrosine kinase)
- STK11 (serine/threonine kinase 11)
- GMNN (geminin DNA replication inhibitor)
- AURKB (aurora kinase B)
- LCK (LCK proto-oncogene, Src family tyrosine kinase)
- MYLK (myosin light chain kinase)
- EPAS1 (endothelial PAS domain protein 1)
- ABL2 (ABL proto-oncogene 2, non-receptor tyrosine kinase)
- PLK4 (polo like kinase 4)
- KCNH2 (potassium voltage-gated channel subfamily H member 2)
- ABL1 (ABL proto-oncogene 1, non-receptor tyrosine kinase)
- CSNK2A1 (casein kinase 2 alpha 1)
- MRGPRX1 (MAS related GPR family member X1)
- FLT3 (fms related receptor tyrosine kinase 3)
- KCNQ1 (potassium voltage-gated channel subfamily Q member 1)
